atg5
Homo sapiens, Harmonizome dataset GeneRIF Biological Term Annotations

autophagy related 5.  (NCBI Entrez Gene Database, 9474)

Set type: biological term
Association: gene-biological term associations from literature-supported statements describing functions of genes
Measurement: association by literature curation

Genes (24):
- AMBRA1 (autophagy and beclin 1 regulator 1)
- ATG12 (autophagy related 12)
- ATG5 (autophagy related 5)
- ATG7 (autophagy related 7)
- BAK1 (BCL2 antagonist/killer 1)
- BECN1 (beclin 1)
- CRYBG1 (crystallin beta-gamma domain containing 1)
- EGFR (epidermal growth factor receptor)
- FADD (Fas associated via death domain)
- IFNG (interferon gamma)
- IL10 (interleukin 10)
- KAT2A (lysine acetyltransferase 2A)
- KRAS (KRas proto-oncogene, GTPase)
- MAP1LC3B (microtubule associated protein 1 light chain 3 beta)
- MAPK14 (mitogen-activated protein kinase 14)
- MIR181A2 (microRNA 181a-2)
- MIR216A (microRNA 216a)
- MTOR (mechanistic target of rapamycin kinase)
- PDCD4 (programmed cell death 4)
- PRDM1 (PR/SET domain 1)
- SGPP1 (sphingosine-1-phosphate phosphatase 1)
- SH3GLB1 (SH3 domain containing GRB2 like, endophilin B1)
- TSC2 (TSC complex subunit 2)
- ULK1 (unc-51 like autophagy activating kinase 1)
